Disease: Perrault syndrome 1
Species: Homo sapiens
Database: GenCC gene-disease validity submissions
Identifier: MONDO:0009300

Genes (10):
- CLPP (caseinolytic mitochondrial matrix peptidase proteolytic subunit): supportive (autosomal recessive, Orphanet) PMID:26970254
- DAP3 (death associated protein 3): supportive (autosomal recessive, Orphanet) PMID:39701103
- ERAL1 (Era like 12S mitochondrial rRNA chaperone 1): supportive (autosomal recessive, Orphanet) PMID:26970254
- GGPS1 (geranylgeranyl diphosphate synthase 1): supportive (autosomal recessive, Orphanet) PMID:32403198
- HARS2 (histidyl-tRNA synthetase 2, mitochondrial): supportive (autosomal recessive, Orphanet) PMID:21464306
- HSD17B4 (hydroxysteroid 17-beta dehydrogenase 4): strong (autosomal recessive, Labcorp Genetics (formerly Invitae)) PMID:10748062 PMID:20673864; strong (autosomal recessive, PanelApp Australia) PMID:27790638; supportive (autosomal recessive, Orphanet) PMID:20673864
- LARS2 (leucyl-tRNA synthetase 2, mitochondrial): supportive (autosomal recessive, Orphanet) PMID:23541342
- PRORP (protein only RNase P catalytic subunit): supportive (autosomal recessive, Orphanet) PMID:34715011
- RMND1 (required for meiotic nuclear division 1 homolog): supportive (autosomal recessive, Orphanet) PMID:34338890
- TWNK (twinkle mtDNA helicase): supportive (autosomal recessive, Orphanet) PMID:25355836
